Organism: Homo sapiens
Source: Harmonizome dataset HMDB Metabolites of Enzymes
Set type: metabolite
Association: protein-metabolite associations by manual literature curation
Measurement: association by literature curation

Genes (34):
- PNLIPRP1 (pancreatic lipase related protein 1)
- LIPA (lipase A, lysosomal acid type)
- APOA5 (apolipoprotein A5)
- SLC27A1 (solute carrier family 27 member 1)
- MOGAT1 (monoacylglycerol O-acyltransferase 1)
- PNPLA3 (patatin like domain 3, 1-acylglycerol-3-phosphate O-acyltransferase)
- CD36 (CD36 molecule (CD36 blood group))
- APOE (apolipoprotein E)
- CES1 (carboxylesterase 1)
- DGAT2 (diacylglycerol O-acyltransferase 2)
- PNPLA4 (patatin like domain 4, phospholipase and triacylglycerol lipase)
- LIPE (lipase E, hormone sensitive type)
- APOA4 (apolipoprotein A4)
- CPT2 (carnitine palmitoyltransferase 2)
- CEL (carboxyl ester lipase)
- LPL (lipoprotein lipase)
- PNLIP (pancreatic lipase)
- APOB (apolipoprotein B)
- APOC3 (apolipoprotein C3)
- LIPF (lipase F, gastric type)
- MOGAT2 (monoacylglycerol O-acyltransferase 2)
- LIPG (lipase G, endothelial type)
- LIPC (lipase C, hepatic type)
- APOA1 (apolipoprotein A1)
- P4HB (prolyl 4-hydroxylase subunit beta)
- PNLIPRP2 (pancreatic lipase related protein 2 (gene/pseudogene))
- DGAT1 (diacylglycerol O-acyltransferase 1)
- PLB1 (phospholipase B1)
- MTTP (microsomal triglyceride transfer protein)
- CPT1A (carnitine palmitoyltransferase 1A)
- CETP (cholesteryl ester transfer protein)
- MGLL (monoglyceride lipase)
- CPT1B (carnitine palmitoyltransferase 1B)
- MOGAT3 (monoacylglycerol O-acyltransferase 3)

Gene set: TG(16:1(9Z)/14:0/18:3(9Z,12Z,15Z))
Link: http://www.hmdb.ca/metabolites/HMDB48428
